Organism: Homo sapiens
Source: ChEA3 tissue library, cervix
Content: genes co-expressed with the factor in samples of this tissue

Co-expressed genes (300):
HOXC6, FBXL16, C19orf73, MNX1, ANKRD13B, CCNO, TEAD4, ZIC2, SOX12, DNAJA3, PRR7, CLDND2, TRAP1, DLX4, HSD17B1P1, MIR1199, PYCR1, HOXC8, CBS, CBX2, TMUB1, CCDC137, PDXP, REPIN1, MCAT,
AGAP3, NPRL3, CBX8, NMRAL1, NME4, ADAMTSL5, ADM5, RBPMS2, METTL26, ISL2, CCNE1, CD19, MRPL23, EPOP, CTU1, QRICH1, SMIM45, KCNQ4, ASPNAT, ZNF580, FAM222A, NR2F6, ASPHD1, PEMT, UBE2O,
MLF2, EFNA2, CCER2, STX10, HOXC13, GBX2, TLE2, STK32C, PELP1, MRPS34, MPV17L2, SYCE3, MAP3K10, ZIC5, ASIC3, ALG3, MCIDAS, NRGN, GRIN1, AKT1S1, TSEN54, INO80E, ITPKA, UBTF, DECR2,
KRTAP5-1, MLST8, C6orf136, TUFM, UNC119, ZGLP1, PRRT1, TMEM37, DUSP16, SIRT3, TLX3, TTC9B, DDX54, UNK, B4GALT2, CNOT3, TAB1, DLX2, CDC34, DNMT3B, THOP1, ZNF653, KMT5C, CITED2, AC112497.1,
AC145212.2, GDF1, PIH1D1, NIPSNAP1, FOXO6, SLC25A39, DAZAP1, CHAF1A, PPFIA3, MON1A, PCGF2, CDPF1, STRA13, ZNF837, DNAAF3, CBX4, NUP62, POMGNT2, ICAM5, SETD1A, AMH, IMPDH1, PODXL2, DNAAF5, FBXL15,
EMC6, FAM171A2, C19orf81, MMP15, PIERCE1, AXIN1, RPRML, SAC3D1, FAM78A, CRTC2, ORAI1, HOXC11, RPRM, ABCD1, AC006011.4, ADAT3, SLC25A22, MRPL4, MADCAM1, RRP9, LRFN1, MRPL34, ZNF579, CD70, CALY,
RRP1, FRAT2, PCSK4, KREMEN2, ATN1, SIGMAR1, ROGDI, TMEM160, RAB11FIP3, INPP5J, BARX1, PDE6G, RNF44, GAMT, PLPPR2, GCAT, PFDN6, VKORC1, OTX1, ANKRD23, DEAF1, MEF2B, ANO8, HSBP1L1, INO80B,
TMEM177, SYNGR3, FAM131C, TRABD, PPAN, LRRC26, SDF2L1, BCOR, POLRMTP1, CMTM1, MIF, RTN4R, CCDC92B, SAMD10, CAMK2N2, TFAP2A, ENTREP3, TESC, TCF3, UCN, LDHD, DLX3, RAB40C, DRC4, CDR2L,
NAA80, PAGE1, HOXC4, FAM174C, DHRS11, RP13-128O4.3, DRD4, NFKBIL1, RP11-5A19.5, CERS1, PAFAH1B3, REEP6, ARRB2, UBALD1, CHCHD10, MRPL38, CTXN1, TCEA2, TMEM259, RP4-740C4.5, ABHD6, HAUS7, ZNF628, HYAL3, PAQR4,
NPR1, TSR3, UBE2M, ZNF777, NDUFB10, NRTN, CFL1P5, CA11, SOX18, RP11-381E24.1, PGP, FLAD1, IDH3G, CH507-9B2.2, LIN7B, BCL2L12, NICOL1, CRYBB3, WASF1, S1PR5, SOHLH2, SNRPA, ZNF48, FXR2, ANKRD39,
FIZ1, DNMT3L, IRX3, PAQR6, ZNF296, MBOAT7, TJAP1, MAGEA6, PRKCG, PRMT7, RP11-313M3.1, GFY, PDF, AC068134.10, ETV2, PRICKLE3, ZNF213, ZNF768, FCHO1, BRSK2, LONP1, SDHAF1, PEX5, EFNA3, CXXC1,
LHPP, PTOV1, MATK, PTGES2, AC129492.1, ATP5MF-PTCD1, RTL8A, MRPL28, CHKB-CPT1B, FRS3, MRPL12, TUSC2, EXOSC4, FAM167B, DDX41, ACD, GADD45GIP1, ZNF384, YIF1B, RANBP3, TMEM147, RP11-80H5.5, MCRIP2P1, RHOV, RP11-834C11.12

Transcription factor: HOXC9 (homeobox C9)
